# maturity onset diabetes of the young

Organism: Homo sapiens
Source: Harmonizome dataset KEGG Pathways
Set type: pathway
Association: protein-pathway associations from curated pathways
Measurement: association by literature curation

Genes (24):
PKLR ONECUT1 NR5A2 INS NEUROG3 HNF1B IAPP HHEX NKX6-1 GCK FOXA2 MNX1 HES1 HNF1A FOXA3 SLC2A2 PAX6 NEUROD1 PAX4 HNF4A HNF4G PDX1 MAFA NKX2-2

Link: http://www.genome.jp/kegg/pathway/hsa/hsa04950.html
